PHKA2 (Homo sapiens): relations recorded in curated interaction databases

PHKA2 interacts with ADRM1 (BioGRID) [PMID 27114451]; ANLN (BioGRID) [PMID 31586073]; ARFGAP2 (BioGRID) [PMID 33961781]; ARL5A (BioGRID) [PMID 33961781]; ARRB2 (IntAct/BioGRID) [PMID 17620599]; AURKB (BioGRID) [PMID 31586073]; BAG1 (BioGRID) [PMID 34428256]; BAG6 (IntAct/BioGRID) [PMID 26496610]; BAP1 (BioGRID) [PMID 35446349]; BTF3L4 (BioGRID) [PMID 33961781]; CALM1 (BioGRID) [PMID 33961781, 35271311]; CALM2 (BioGRID) [PMID 33961781, 35271311]; CALM3 (BioGRID) [PMID 33961781, 35271311]; CAND1 (BioGRID) [PMID 21145461]; CCDC43 (BioGRID) [PMID 33961781]; CDC14B (BioGRID) [PMID 33961781]; CDK3 (BioGRID) [PMID 36736316]; CEP57 (BioGRID) [PMID 23443559]; CHMP1A (BioGRID) [PMID 33961781]; CHMP4B (BioGRID) [PMID 31586073]; CHMP4C (BioGRID) [PMID 31586073]; CIT (BioGRID) [PMID 31586073]; CMSS1 (BioGRID) [PMID 33961781]; COPS5 (BioGRID) [PMID 21145461]; COPS6 (BioGRID) [PMID 21145461].
PHKA2 interacts with CUL1 (BioGRID) [PMID 21145461]; CUL2 (BioGRID) [PMID 21145461]; CUL3 (BioGRID) [PMID 21145461]; CUL4B (BioGRID) [PMID 21145461, 30945288]; CUL5 (BioGRID) [PMID 21145461]; CYLD (BioGRID) [PMID 27591049]; DOK4 (IntAct/BioGRID) [PMID 26186194, 28514442, 33961781]; DPF2 (BioGRID) [PMID 28533407]; DYRK2 (IntAct) [PMID 32707033]; ECT2 (BioGRID) [PMID 31586073]; EP300 (BioGRID) [PMID 18559531]; EYA2 (BioGRID) [PMID 27432908]; FGF12 (BioGRID) [PMID 33961781]; FOXK1 (IntAct/BioGRID) [PMID 25609649]; GOLT1B (IntAct/BioGRID) [PMID 26496610]; GPN1 (BioGRID) [PMID 17643375]; GYG2 (BioGRID) [PMID 33961781]; HERC2 (IntAct/BioGRID) [PMID 25476789, 29426014]; HSP90AB1 (BioGRID) [PMID 22939629]; HSPA5 (BioGRID) [PMID 36042349]; HSPA9 (BioGRID) [PMID 22939629]; IKBKE (BioGRID) [PMID 14743216]; IKBKG (BioGRID) [PMID 14743216]; ITGAV (BioGRID) [PMID 16600665]; KDM4B (BioGRID) [PMID 23589305].
PHKA2 interacts with KIF14 (BioGRID) [PMID 31586073]; KIF20A (BioGRID) [PMID 31586073]; KIF23 (BioGRID) [PMID 31586073]; LAMP1 (BioGRID) [PMID 35271311]; LARP7 (BioGRID) [PMID 29845934]; MAP2K3 (BioGRID) [PMID 36736316]; MAP3K1 (BioGRID) [PMID 14743216]; MAP3K3 (BioGRID) [PMID 14743216]; MEPCE (BioGRID) [PMID 29845934]; MESD (BioGRID) [PMID 33961781]; METTL18 (BioGRID) [PMID 33961781]; MMS19 (BioGRID) [PMID 22939629]; MPPED1 (IntAct/BioGRID) [PMID 26186194, 28514442, 33961781]; NEDD8 (BioGRID) [PMID 21145461]; NLRP7 (BioGRID) [PMID 33838681]; PHKA1 (BioGRID) [PMID 33961781]; PHKB (IntAct/BioGRID) [PMID 32296183, 33961781]; PHKG1 (BioGRID) [PMID 33961781]; PHKG2 (IntAct/BioGRID) [PMID 23455922, 26496610, 28514442, 32296183, 32707033, 33961781 and 2 more]; PKN2 (BioGRID) [PMID 33961781]; PLD2 (BioGRID) [PMID 35007762]; PLEKHA4 (BioGRID) [PMID 31091453]; PPP1R12A (BioGRID) [PMID 33961781]; PRC1 (BioGRID) [PMID 31586073]; PRDM14 (BioGRID) [PMID 29178343].
PHKA2 interacts with PUS7 (BioGRID) [PMID 33961781]; QRSL1 (BioGRID) [PMID 33961781]; RAF1 (BioGRID) [PMID 12620389]; RECQL4 (BioGRID) [PMID 29229926]; RICTOR (BioGRID) [PMID 35973513]; ROCK1 (BioGRID) [PMID 33961781]; ROCK2 (BioGRID) [PMID 33961781]; RPAP3 (BioGRID) [PMID 17643375]; RUFY1 (BioGRID) [PMID 36282215]; RUVBL2 (BioGRID) [PMID 17643375]; SAP18 (BioGRID) [PMID 33961781]; SBDS (BioGRID) [PMID 33961781]; SMAD9 (BIND/IntAct/BioGRID/HPRD) [PMID 15231748]; SPDL1 (BioGRID) [PMID 30258100]; SPRED1 (IntAct) [PMID 32814053]; SRPK2 (BioGRID) [PMID 32707033]; STK25 (BioGRID) [PMID 33961781]; STK3 (BioGRID) [PMID 36736316]; STK33 (BioGRID) [PMID 36736316]; STK4 (BioGRID) [PMID 36736316]; STT3B (IntAct/BioGRID) [PMID 30021884]; TBK1 (BioGRID) [PMID 14743216]; TCEANC2 (IntAct/BioGRID) [PMID 28514442, 33961781]; TOMM34 (BioGRID) [PMID 33961781]; TP53 (BioGRID) [PMID 23443559].
PHKA2 interacts with TRAF1 (BioGRID) [PMID 25996949]; TRIM25 (BioGRID) [PMID 29117863]; TUBGCP2 (BioGRID) [PMID 23443559]; TULP3 (BioGRID) [PMID 33187986]; UBE2S (BioGRID) [PMID 33961781]; UBE3A (BioGRID) [PMID 16051665]; UBE3C (BioGRID) [PMID 22939629]; UROD (IntAct/BioGRID) [PMID 32296183]; USP11 (BioGRID) [PMID 33567341]; VRK1 (BioGRID) [PMID 33961781]; WASHC5 (BioGRID) [PMID 22939629]; WBP4 (BioGRID) [PMID 33961781]; YTHDC1 (BioGRID) [PMID 34048709]; ZC3HAV1 (BioGRID) [PMID 24981860]; ZRANB1 (BioGRID) [PMID 35944360].